Jagged2 messenger RNA (JAG2 mRNA)
Therapeutic Target Database, literature-reported target

Gene: JAG2
Synonyms: hJ2 (mRNA); Protein jagged-2 (mRNA); Jagged2 (mRNA)
Class: mRNA target
Function: Involved in limb development. Putative Notch ligand involved in the mediation of Notch signaling.

Drugs by highest clinical status
Investigative: ISIS 148715
